Organism: Drosophila melanogaster
Source: FlyEnrichr library GO Biological Process 2018
Set type: genes annotated to a Gene Ontology biological process

Genes (78):
- aay (astray)
- abd-A (abdominal A)
- ac (achaete)
- alphaTub67C (alpha-Tubulin at 67C)
- Appl (beta amyloid protein precursor-like)
- ase (asense)
- ato (atonal)
- barr (barren)
- bon (bonus)
- bun (bunched)
- Calr (Calreticulin)
- chn (charlatan)
- cnn (centrosomin)
- ct (cut)
- cwo (clockwork orange)
- CycA (Cyclin A)
- CycE (Cyclin E)
- da (daughterless)
- Delta (delta)
- dmt (dalmatian)
- Dscam1 (Down syndrome cell adhesion molecule 1)
- E(spl)m8-HLH (Enhancer of split m8, helix-loop-helix)
- EcR (Ecdysone receptor)
- Egfr (Epidermal growth factor receptor)
- emc (extra macrochaetae)
- Eph (Eph receptor tyrosine kinase)
- Ephrin (ephrin)
- esg (escargot)
- exd (extradenticle)
- fray (frayed)
- GlcAT-P (Glucuronyltransferase P)
- Gli (Gliotactin)
- glu (gluon)
- hoip (hoi-polloi)
- hth (homothorax)
- insc (inscuteable)
- l(1)sc (lethal of scute)
- mas (masquerade)
- mbl (muscleblind)
- melt (melted)
- mirr (mirror)
- N (Notch)
- neur (neuralized)
- Npc1b (Niemann-Pick type C-1b)
- numb (numb)
- pav (pavarotti)
- pbl (pebble)
- Pex1 (Peroxin 1)
- phyl (phyllopod)
- pnt (pointed)
- pros (prospero)
- ptc (patched)
- puc (puckered)
- RabX1 (RabX1)
- Rac1 (Rac1)
- Ras85D (Ras oncogene at 85D)
- raw (raw)
- Reph (Regulator of eph expression)
- repo (reversed polarity)
- rho (rhomboid)
- Rho1 (Rho1)
- RpL30 (Ribosomal protein L30)
- sc (scute)
- sens (senseless)
- shn (schnurri)
- Sin3A (Sin3A)
- sktl (skittles)
- SmD3 (Small ribonucleoprotein particle protein SmD3)
- spdo (sanpodo)
- spen (split ends)
- spi (spitz)
- spin (spinster)
- stg (string)
- thr (three rows)
- trio (trio)
- ttk (tramtrack)
- vn (vein)
- vvl (ventral veins lacking)

Set: peripheral nervous system development (GO:0007422)
